Rabbit hemorrhagic disease virus-FRG: curated Gene Ontology annotations
Source: UniProt-GOA
Evidence codes: ISS sequence or structural similarity

ribonucleoside triphosphate phosphatase activity (molecular function, GO:0017111)
- ORF1 (Genome polyprotein): enables, ISS

host cell cytoplasm (cellular component, GO:0030430)
- ORF1: located in, ISS
